Organism: Homo sapiens
Source: ChEA3 tissue library, retina
Content: genes co-expressed with the factor in samples of this tissue

Co-expressed genes (300):
DBX1, NTS, THRB, SERPINI2, HMGN1P32, CABP7, GPR50, NPFFR2, TMEM31, HOXB1, GLRA4, SSX19P, TRPC5, GNG8, TNXA, IGFBPL1, OLIG1, NXPH4, RP11-156J23.1, AMBN, RP1-188K17.2, ACTRT2, RP11-88I21.1, HOXC4, RP11-290L1.6,
POU3F4, CHRNA5, RP11-746M1.2, OLIG3, NEUROD6, RP1-73A14.2, EPHA7, RP11-640I15.2, TRBV4-3, DUXAP11, DLL3, P2RX2, SUSD2, HOXA1, MRPL50P1, SSTR2, SIM1, SERAC1, CACNG6, HMGN1P33, EIF2AK3, ELOCP20, DUTP4, HOXB8, PCDHGB6,
RP11-135M8__A.1, PCDHB2, RHOXF1P2, RP11-561C5.1, SYT4, KRTAP4-1, PPP1R17, NTF3, RP1-138B7.6, VXN, RP11-78F17.3, REM2, ROBO2, STRADB, INSM1, POM121L9P, RP11-363G10.3, CHODL, OR4G1P, ARSF, EVX2, SIGLEC28P, MYCLP1, AC090774.2, NPHS1,
OR7L1P, RCOR2, NIFKP8, RP11-344E13.1, ZHX1, GFY, TMEM132E, IFT57, EIF3IP1, KCNH6, CCDC183, PHF21B, PRKCG, LBX1, RPL18P11, DADB-110M10.7, XXBAC-BPG32J3.19, KHDC3L, GRK3, DPP10, NKX6-1, PCDHB16, PRDM1, CIB4, SYNGR4,
MCC, LHX5, SLC6A5, RERG, NHLH1, CH17-8C20.5, SOX21, GPC3, KIRREL2, RP11-350D17.3, CLXN, SVBP, BTG2, ADAMTS20, OR4G3P, GPR33, KIF12, TLR9, DLK1, GALP, CTB-113I20.1, RP11-83M16.3, MARK3, PLPPR4, CDK5R1,
FOXA2, SMIM22, AC254995.1, SPAG1, RP11-83M16.4, OTOF, PAGR1, HIC2, DPP3P2, AC018641.7, CASP3, TXNP4, DNAJC19P4, SMN1, CHRNA1, PCDHA6, HOXB9, LYZL1, KLF2P1, SUMO1P2, CHRNB4, TRIM62, FOXG1, INSYN2A, INHBE,
SH2D3C, PEG10, SCARB2, AF196972.4, PLP1, DCT, TRBV27, HMGN1P13, TUBB8, TRAK2, RBM22P1, MYCL, LMAN1, GHC-602D8.2, GPR15, RND2, AL109927.1, RP4-595K12.2, FGF4, SRF, OR5BH1P, SLC16A9, GUCY1A2, ZNF669, PAX7,
EGR2, PFKFB4, ARL5B, RP11-392A14.9, CTD-2526A2.5, TAF7, CLDN6, SIRT1, RP11-445O16.2, RSL24D1P5, SLC22A23, RP11-380I10.2, LRRC10B, ARID3B, GDPD1, PACC1, TCAF1, PRODH2, UBA2, TRMT112P2, TP53INP1, C1orf52, CBX8, H1-0, NDUFB4P5,
UBE2J1, MTMR6, OLIG2, MTHFD2P5, CCDC6, OR7E22P, GPR62, EYA2, CPXM1, KLHL35, ONECUT3, TBX10, RP11-366M4.14, SYK, CFAP144, DUSP5, C20orf96, TLE1, AP003385.2, ELAPOR2, UBE2V2, ZBTB18, TMED10P2, SKA2, RBP4,
INS-IGF2, ARHGEF25, BTF3L4, IGFBP2, BCRP7, ABC12-47964100C23.1, UBE2V1P2, CBFA2T3, GABRQ, DCX, GABBR2, RCN2, GRIN2D, ABHD15, CYP26A1, SPTSSA, SHD, HSPE1-MOB4, SINHCAF, HSP90AB1, SPTY2D1, TCEA1P1, RP11-490D19.11, HMGB1P9, SYT7,
HRC, RP1-37E16.12, HES6, SHOX2, SULT1E1, TBC1D26, KCNH3, ZNF93, CDKN2AIP, CPA1, MYL6P1, RYBP, MOB4, BNIP3, TMX1, SREK1IP1, YWHAZP5, XKR7, AL121657.4, CTD-2224J9.8, FAM53C, DBH, AMBP, AC009336.19, COG3,
GATA2, SEMA6B, TEX14, RNASEH1P1, RAB26, SLC38A5, RP11-14C10.2, ZNF689, CTB-52I2.3, PAPSS1, TAMALIN, CWC22, TP53INP2, SH2D7, CH17-140K24.5, CDC23, MTMR2, DNAJA1, FAM162A, AVPR2, FXYD6-FXYD2, HSF2, SYCP2L, YWHAZ, KCNN1

Transcription factor: PHOX2A (paired like homeobox 2A)
